Organism: Danio rerio
Source: Gene Ontology annotations
Aspect: cellular component
Evidence codes: IBA biological aspect of ancestor

Genes annotated directly (2):
- plekho1a (pleckstrin homology domain containing O1a): is active in, IBA
- plekho1b (pleckstrin homology domain containing O1b): is active in, IBA

GO term: muscle cell projection membrane
The portion of the plasma membrane surrounding a muscle cell projection.
Identifier: GO:0036195
Parent terms: is a cell projection membrane; part of muscle cell projection
